Organism: Macaca mulatta
Source: Gene Ontology annotations
Aspect: biological process
Evidence codes: IBA biological aspect of ancestor; IEA electronic annotation; ISS sequence or structural similarity

Genes annotated directly (2):
- CTSH (cathepsin H): involved in, ISS
- GDF6 (growth differentiation factor 6): involved in, IBA; IEA

Genes annotated directly: involved in, IEA (11):
- BMP7 (bone morphogenetic protein 7)
- FGF10 (fibroblast growth factor 10)
- FGF8 (fibroblast growth factor 8)
- ID3 (inhibitor of DNA binding 3)
- IRX1 (iroquois homeobox 1)
- IRX2 (iroquois homeobox 2)
- IRX3 (iroquois homeobox 3)
- LHX1 (LIM homeobox 1)
- NKX3-1 (NK3 homeobox 1)
- SHH (sonic hedgehog signaling molecule)
- SOX17 (SRY-box transcription factor 17)

Further genes annotated to more specific terms (30):
UMOD, OSR1, PKD1, PTCH1, SOX9, SIX1, CALB1, KIF26B, WT1, NPHS2, SALL1, PAX8, PDGFRA, GREM1, TCF21, TFAP2B, SIX2, LGR4, SIX4, PAX2, STAT1, PKD2, PDGFRB, AQP2, HES1,
CD34, FOXJ1, FOXD1, HES5, SMO

GO term: metanephros development
The process whose specific outcome is the progression of the metanephros over time, from its formation to the mature structure. In mammals, the metanephros is the excretory organ of the fetus, which develops into the mature kidney and is formed from the rear portion of the nephrogenic cord. The metanephros is an endocrine and metabolic organ that filters the blood and excretes the end products of body metabolism in the form of urine.
Identifier: GO:0001656
Parent terms: is a kidney development
Child terms with annotated genes: metanephros morphogenesis (17); metanephric mesenchyme development (8); cell proliferation involved in metanephros development (5); metanephric collecting duct development (5); metanephric epithelium development (13); metanephric smooth muscle tissue development (2); metanephric nephron development (24); metanephric capsule development (1); metanephric cortex development (1); pattern specification involved in metanephros development (4)
